microRNA set: protein-DNA complex (GO:0032993)
Species: Mus musculus
Database: miEAA, GO Annotations indirect mature

microRNAs (105):
mmu-let-7a-5p, mmu-miR-1187, mmu-miR-1192, mmu-miR-1198-5p, mmu-miR-124-3p, mmu-miR-125b-1-3p, mmu-miR-125b-5p, mmu-miR-129-5p, mmu-miR-132-3p, mmu-miR-133a-5p, mmu-miR-136-5p, mmu-miR-146a-5p, mmu-miR-155-5p, mmu-miR-17-5p, mmu-miR-181a-5p, mmu-miR-182-5p, mmu-miR-185-5p, mmu-miR-186-5p, mmu-miR-1894-5p, mmu-miR-1897-5p, mmu-miR-1962, mmu-miR-196a-5p, mmu-miR-1971, mmu-miR-1981-5p, mmu-miR-19b-3p,
mmu-miR-200a-3p, mmu-miR-200b-3p, mmu-miR-203-5p, mmu-miR-205-5p, mmu-miR-208a-5p, mmu-miR-20a-5p, mmu-miR-210-3p, mmu-miR-22-3p, mmu-miR-24-3p, mmu-miR-26a-5p, mmu-miR-26b-5p, mmu-miR-290a-5p, mmu-miR-292a-5p, mmu-miR-297a-5p, mmu-miR-297b-5p, mmu-miR-297c-5p, mmu-miR-301b-3p, mmu-miR-3065-5p, mmu-miR-31-5p, mmu-miR-324-3p, mmu-miR-326-3p, mmu-miR-329-3p, mmu-miR-33-5p, mmu-miR-330-5p, mmu-miR-335-3p,
mmu-miR-339-5p, mmu-miR-340-5p, mmu-miR-344d-3p, mmu-miR-344e-3p, mmu-miR-344g-3p, mmu-miR-3470a, mmu-miR-3473c, mmu-miR-34b-3p, mmu-miR-34b-5p, mmu-miR-362-3p, mmu-miR-362-5p, mmu-miR-369-3p, mmu-miR-374b-5p, mmu-miR-3971, mmu-miR-410-3p, mmu-miR-425-5p, mmu-miR-434-3p, mmu-miR-449a-5p, mmu-miR-466a-5p, mmu-miR-466d-5p, mmu-miR-466e-5p, mmu-miR-466f-3p, mmu-miR-466h-5p, mmu-miR-466i-3p, mmu-miR-466i-5p,
mmu-miR-466j, mmu-miR-466k, mmu-miR-466l-3p, mmu-miR-466l-5p, mmu-miR-466m-5p, mmu-miR-466n-5p, mmu-miR-466p-5p, mmu-miR-485-5p, mmu-miR-495-3p, mmu-miR-503-5p, mmu-miR-5101, mmu-miR-511-3p, mmu-miR-511-5p, mmu-miR-590-3p, mmu-miR-654-3p, mmu-miR-669m-5p, mmu-miR-680, mmu-miR-690, mmu-miR-692, mmu-miR-703, mmu-miR-760-3p, mmu-miR-760-5p, mmu-miR-7a-5p, mmu-miR-7b-5p, mmu-miR-879-5p,
mmu-miR-883a-3p, mmu-miR-883b-3p, mmu-miR-9-5p, mmu-miR-93-5p, mmu-miR-96-5p
